GO term: guanine/thymine mispair binding
Species: Schizosaccharomyces pombe
Database: Gene Ontology annotations
Description: Binding to a double-stranded DNA region containing a G/T mispair.
Identifier: GO:0032137
Synonyms: G/T mispair binding; T/G mispair binding; thymine/guanine mispair binding
Parent terms: is a mismatched DNA binding
Aspect: molecular function
Evidence codes: ISO sequence orthology

Genes annotated directly (2):
- msh2 (DNA mismatch repair protein): contributes to, ISO
- msh6 (DNA mismatch repair protein): enables, ISO
